Organism: Homo sapiens
Source: Rat Genome Database disease ontology annotations
Evidence codes: EXP inferred from experiment; IAGP association of genotype and phenotype; ISO sequence orthology; ISS sequence or structural similarity

Genes annotated directly (1):
- RPL11 (ribosomal protein L11): EXP from CTD; IAGP from ClinVar; IAGP from OMIM; 13 more

Disease: Diamond-Blackfan anemia 7
A Diamond-Blackfan anemia that has material basis in heterozygous mutation in the RPL11 gene on chromosome 1p36.11.
Identifier: DOID:0111878
Synonyms: DBA7; RPL11-related Diamond-Blackfan anemia
Parent terms: is a autosomal dominant disease; is a Diamond-Blackfan anemia
